Organism: Homo sapiens
Source: Probes & Drugs

Targets (11):
- GRIN2D (glutamate ionotropic receptor NMDA type subunit 2D): biochemical pActivity 8.52
- GRIN2C (glutamate ionotropic receptor NMDA type subunit 2C): biochemical pActivity 8.52
- GRIN2A (glutamate ionotropic receptor NMDA type subunit 2A): biochemical pActivity 8.52
- ADRA1D (adrenoceptor alpha 1D): biochemical pActivity 5.92
- GRIN2B (glutamate ionotropic receptor NMDA type subunit 2B): biochemical pActivity 8.52
- CHRM1 (cholinergic receptor muscarinic 1): biochemical pActivity 5.72
- GRIN1 (glutamate ionotropic receptor NMDA type subunit 1): biochemical pActivity 8.52
- ADRA1A (adrenoceptor alpha 1A): biochemical pActivity 5.92
- GRIN3B (glutamate ionotropic receptor NMDA type subunit 3B): biochemical pActivity 8.52
- ADRA1B (adrenoceptor alpha 1B): biochemical pActivity 5.92
- GRIN3A (glutamate ionotropic receptor NMDA type subunit 3A): biochemical pActivity 8.52

Compound: PD217452
